viable (part 6 of 7)
Drosophila melanogaster, FlyBase phenotype annotations (phenotypic class, or the anatomical structure affected)

A phenotype that is survival to mature adulthood, where mature is defined as after adult stage A3 (FBdv:00006012).

Identifier: FBcv:0000349
Parent terms: is a phenotypic class
Child terms with annotated genes: partially lethal - majority live (159)
Aspect: phenotypic class

Genes whose perturbation gives this phenotype, continued:
- eddy: eddy<1> PMID:7857635
- CG8708: CG8708<KG05736> PMID:18985719
- Atat: Atat<MI10200> PMID:32589908
- CG8635: CG8635<EY07791>
- Cyp18a1: Cyp18a1<d07122>
- ss: ss<aC11> PMID:6821249; ss<1> PMID:7916731; ss<aC16> PMID:6821249; 7 more
- pes: pes<CB03115> PMID:17194782
- CG7857: Otud6<e01981>; Otud6<C183R> PMID:39127721; Otud6<C183A> PMID:39127721
- Cby: Cby<1> PMID:22508513
- Sans: Sans<254> PMID:19270738; Sans<EY07302>; Sans<38> PMID:19270738; 2 more
- bbx: bbx<EY09604>
- CG16957: CG16957<c05832>
- e(y)3: e(y)3<EY08767>; e(y)3<CC01368> PMID:17194782; e(y)3<4> PMID:18299390
- Elp4: Elp4<d06812>
- Grd: Grd<MI00012> PMID:25824290
- CaBP1: CaBP1<EY12345>
- CG31674 (uncharacterized protein): CG31674<d00365>
- mir-969: mir-969<KO> PMID:25535920
- sut1: sut1<d07339>; sut1<EY12588>
- CG31191: CG31191<PL00462>
- CG42828: CG42828<f01032>
- SMC2: SMC2<f05586>
- Rtca: Rtca<NP5057> PMID:25961792
- Sur-8: Sur-8<EGFP> PMID:31710605
- mir-312: mir-312<L70> PMID:26222315
- alpha4GT1: α4GT1<EP797> PMID:19252929
- Fim: Fim<CC01493> PMID:17194782; Fim<MI07099> PMID:25824290; Fim<d02114>; 1 more
- stg1: stg1<KG10455>; stg1<EY06948>; stg1<f08012>
- Mtpbeta: Mtpβ<KO> PMID:22342726
- CG31249: CG31249<f07289>
- ms(3)S125011b: ms(3)S125011b<S125011b>
- Atg3: Atg3<EY08396>
- fw: fw<68>; fw<1B2> PMID:22095083; fw<42> PMID:23973164
- sws: sws<CC01711> PMID:17194782
- Srr: Srr<c04459>
- Edem1: Edem1<CA07694> PMID:17194782
- Alp10: Alp10<PL00134>
- Mpc1: Mpc1<d00809>
- Mod(var)E1275: Mod(var)E1275<E1275> PMID:11901117
- CG13579 (uncharacterized protein): CG13579<f00432>
- l(2)gl (lethal (2) giant larvae): l(2)gl<119>; l(2)gl<MI07575-GFSTF.0> PMID:26102525; l(2)gl<GFP-C> PMID:19429710; 1 more
- E(rst)B203: E(rst)B203<B203> PMID:10978286
- mus301: mus301<ZIII-2255> PMID:15166149; mus301<ZIII-4875> PMID:15166149; mus301<D4> PMID:28040742; 7 more
- santa-maria: santa-maria<1> PMID:17452532; santa-maria<cri> PMID:39799566
- ergic53: ergic53<EY09736>
- ttk: ttk<CB02274> PMID:17194782; ttk<1> PMID:8643523; ttk<1> PMID:24961800
- adp: adp<60> PMID:12717455; adp<60>; adp<1> PMID:38741287
- Smyd4-2: Smyd4-2<e01302>
- crooked-setae: crooked-setae<2>
- 2L2468: 2L2468<2L2468> PMID:17603108
- Tsp42Ej: Tsp42Ej<d01125>
- CG10026: mcw<d02517>
- alka: alka<e04018>
- LManI: LManI<f06685>
- Notum: Notum<I6> PMID:15834138
- Lamp1: Lamp1<EY09768>
- Hs6st: Hs6st<EY09299>
- eIF3b: eIF3b<CB04769> PMID:17194782
- slm10A: slm10A<1>
- lncRNA:CR44967: lncRNA:CR44967<KO> PMID:27516619
- r: r<P>; r<tsB>
- lncRNA:Hsromega: lncRNA:Hsrω<05241-R4> PMID:11910129; lncRNA:Hsrω<05241> PMID:11255511; lncRNA:Hsrω<05241-R1> PMID:11910129; 4 more
- CG14545: bbn<null> PMID:40663062; bbn<KO> PMID:40215271
- Tm2: Tm2<3>
- BG02745: BG02745<BG02745> PMID:17028343
- Tmem214: Tmem214<f07745>
- Cyp4e2: Cyp4e2<EY09295>
- foxo: foxo<25> PMID:12908874; foxo<25> PMID:16520939; foxo<21> PMID:12908874; 5 more
- GlcAT-I: GlcAT-I<e04384>
- Tsp42Ei: Tsp42Ei<f03340>
- CG5850: CG5850<c03122>
- gs: gs<1> (female)
- Su(H): Su(H)<EY07695>
- Ras85D (Ras oncogene at 85D): Ras85D<ix12a> PMID:9814706
- Atg14: Atg14<EY14568>
- Mesh1: Mesh1<5A3> PMID:20818390
- Hnf4: Hnf4<KG08976>
- CG11367 (uncharacterized protein): CG11367<EY01681>
- Lrp4: Lrp4<dalek> (recessive) PMID:28606304
- cora: cora<15> PMID:9843584; cora<EY07598>
- CG11309: CG11309<c04798>; CG11309<EY11999>
- brb: brb<2>
- Su(var)2-1: Su(var)2-1<unspecified> PMID:19057646; Su(var)2-1<213> PMID:19057646; Su(var)2-1<214> PMID:19057646; 2 more
- CkIIbeta: CkIIβ<BG02223> PMID:16530986; CkIIβ<GT1.Δ6> PMID:16530986; CkIIβ<mbuP1> PMID:12406573; 1 more
- Tpt: Tpt<f05871>
- MAGE: MAGE<XL> PMID:23555814
- Sqor: Sqor<PL00326>
- Ilp6: Ilp6<4591> PMID:20059957
- CG30487 (uncharacterized protein): CG30487<38> PMID:19270738; CG30487<254> PMID:19270738; CG30487<245> PMID:19270738; 1 more
- wdp (windpipe): wdp<KO.ΔCDS> PMID:36897575; wdp<KO.ΔCDS> PMID:32049582
- RhoGAP100F: RhoGAP100F<dRhoGAP> PMID:31353313
- lncRNA:CR43492: lncRNA:CR43492<KO> PMID:27516619
- timeout: timeout<c03963> PMID:20153199; timeout<c06976>
- Mst84B: Mst84B<PL00286>
- v: v<Ee18> (male) PMID:7513798; v<813> PMID:8676923; v<Ee26> (male) PMID:7513798; 76 more
- Mnt: Mnt<2> PMID:16055719; Mnt<1> PMID:16055719; Mnt<EY08177>; 1 more
- PAPLA1: PAPLA1<f04269>; PAPLA1<EY03635>
- Caf1-105: Caf1-105<c01369>
- CG17746: CG17746<f05041>
- RhoGEF3: RhoGEF3<MI01427-GFSTF.2> PMID:26102525
- Hus1-like (Hus1-like): Hus1-like<283-14> PMID:20078428; Hus1-like<283-8> PMID:20078428; Hus1-like<EY14510> PMID:20078428; 2 more
- erm: erm<f07652>
- Pgm2a: Pgm2a<CB02099> PMID:17194782
- nonA-l: nonA-l<EY05999>
- CG32365: CG32365<PL00009>
- ste24c: ste24c<c04444> PMID:22690372; ste24c<c04444>
- CG31751: Hykk<f02725>; Hykk<CR00854-TG4.2> PMID:38416643
- nrm: nrm<MI01630-GFSTF.1> PMID:25824290
- slc: slc<1>
- mir-9a (mir-9a stem loop): mir-9a<E39> PMID:17015424; mir-9a<J22> PMID:17015424
- Gale: Gale<EY22205> PMID:20519568; Gale<h> PMID:20519568
- drl: drl<R343> PMID:8787750; drl<R343> PMID:7603568; drl<P3.765> PMID:7603568; 2 more
- lush: lush<1> PMID:9755202
- CG33523: CG33523<e03176>; CG33523<EY01207>
- CG34133: CG34133<c02849>
- glob3: glob3<e01184>
- mib2: mib2<S1259> PMID:28282454; mib2<S1456> PMID:28282454
- Sol1 (Sol1): Sol1<c02594>
- ATP8B: ATP8B<ll2> PMID:24651716; ATP8B<f05203>; ATP8B<f05203> PMID:24651716
- Gdh: Gdh<EY07150>
- Proc: Proc<c04750>
- CG2145: Arlr<262> PMID:37803019; Arlr<364> PMID:37803019
- Rab3: Rab3<EYFP> PMID:25942626; Rab3<rup> PMID:20005823; Rab3<rup> PMID:33666175
- pfy: pfy<M2.1.36> (male)
- soti: soti<sik> PMID:20643358; soti<d01837-f02605> PMID:18434411
- pan: pan<S28> PMID:9039917; pan<S25> PMID:9039917
- tok: tok<G3> PMID:8536976; tok<EY00956>
- mxc: mxc<G46> PMID:28306023; mxc<M1> PMID:28306023; mxc<G46> PMID:12454071; 1 more
- CG8008: CG8008<f07760>
- gcl (germ cell-less): gcl<rev390> PMID:10545238; gcl<EY09611>
- Rcc1: Rcc1<EY06262>
- mus304: mus304<5> PMID:10733527; mus304<6> PMID:10733527; mus304<ZIII-2785> PMID:15166149; 2 more
- beta4GalNAcTB: β4GalNAcTB<GT> PMID:15563714
- kirre: kirre<e03862>; kirre<MI04842-GFSTF.1-X> PMID:25824290
- alo: alo<1> (male)
- Dp1: Dp1<EP2422> PMID:15380062; Dp1<EP2249> PMID:15380062
- Idgf4: Idgf4<d00895>
- CG7739: CG7739<EY14009>
- polybromo: polybromo<EY14080>; polybromo<Δ86> PMID:18573871; polybromo<33.2> PMID:18299390; 1 more
- CG3868 (uncharacterized protein): CG3868<PL00046>
- CG14104: CG14104<f07593>
- mus211: mus211<B1> PMID:1474914
- Sap-r: Sap-r<CA07241> PMID:17194782; Sap-r<e01294>; Sap-r<32>; 1 more
- spz6: spz6<c01763>
- ash1 (absent, small, or homeotic discs 1): ash1<ΔSET.Ubi-p63E> PMID:30833342; ash1<3M> PMID:31540973; ash1<ΔPHD.Ubi-p63E> PMID:30833342; 1 more
- Pos: Pos<Δ6bp> PMID:34626117
- cos: cos<11> PMID:8224812
- Drep1: Drep1<P> PMID:12381665
- Herp (Homocysteine-induced endoplasmic reticulum protein): Herp<MI03683-GFSTF.2> PMID:25824290; Herp<MI03683> PMID:25824290; Herp<29c2>
- Dad: Dad<P455R> PMID:40249815
- hrg: hrg<P1> PMID:8979376; hrg<10> PMID:11319863; hrg<EY10340>
- Trm7-32 (tRNA methyltransferase 7-32): Trm7-32<K28A> PMID:31943105
- CG11779: CG11779<CB05200> PMID:17194782; CG11779<EY01331>
- bgcn: bgcn<1> PMID:10924476; bgcn<z2-1185> PMID:10924476; bgcn<z2-3112> PMID:10924476; 2 more
- mtDNA-helicase: mtDNA-helicase<e02224>
- Irp-1B: Irp-1B<CB02050> PMID:17194782; Irp-1B<KO> PMID:31784520
- AdoR: AdoR<MI01202-GFSTF.1> PMID:25824290; AdoR<1> PMID:15907156
- BG02314: BG02314<BG02314> PMID:17028343
- mir-996: mir-996<ex310> PMID:26042831; mir-996<ex187> PMID:26042831
- PDZ-GEF: PDZ-GEF<EP388> PMID:16818452; PDZ-GEF<rv-1> PMID:12370312; PDZ-GEF<P-RV4> PMID:16818452
- PK1-R: PK1-R<f01726>
- alpha-Est7: α-Est7<1> PMID:22198472
- Rab21: Rab21<EYFP> PMID:25942626; Rab21<CRISPR> PMID:33666175
- CG34367: CG34367<f00117>
- Taz: Taz<KO2> PMID:38242869; Taz<KO3> PMID:38242869; Taz<KO1> PMID:38242869
- mus218 (mutagen-sensitive 218): mus218<ZII-5841> PMID:15166149
- Nplp1: Nplp1<EY11089>
- spd-2: spd-2<G20143> PMID:17919907; spd-2<z3-3316> PMID:18291647; spd-2<z3-5711> PMID:18291647
- U: U<H20>; U<1>
- bs: bs<246> PMID:11404331; bs<237> PMID:11404331; bs<God> PMID:7867508; 4 more
- Edc3: Edc3<CB04145> PMID:17194782
- CG10663: CG10663<c04898>
- CG3726: CG3726<d03097>
- Dll: Dll<9> PMID:28305467
- CG11248: CG11248<f01748>
- Rlip: Rlip<c02656>
- fwd: fwd<EY05397>
- polo: polo<1> PMID:17997611
- su(r): su(r)<C5> PMID:16361227; su(r)<C4> PMID:16361227; su(r)<f04505>; 2 more
- pug: pug<D> PMID:9832531; pug<D>
- MMS-3: MMS-3<MMS-3> PMID:11267835
- CG10866: CG10866<f05447>
- CG10208: CG10208<f07143>
- Nos: Nos<Δall> PMID:26771490; Nos<C> PMID:20178753; Nos<Δ15> PMID:20178753; 4 more
- Rif1 (Rap1 interacting factor 1): Rif1<KO> PMID:35733247
- CG9986: CG9986<f04999>
- Herc4: Herc4<G5486> PMID:26508789
- E(var)303 (Enhancer of variegation 303): E(var)303<1>
- fax: fax<EY01882>
- Mgstl: Mgstl<E41> PMID:10940555; Mgstl<E65> PMID:10940555; Mgstl<E54> PMID:10940555; 1 more
- Cda5: Cda5<c04017>
- Lsm12a: Lsm12a<Δ12> PMID:28388438; Lsm12a<Δ6> PMID:28388438; Lsm12a<Δ9> PMID:28388438; 2 more
- zld: zld<EDD> PMID:29261646; zld<ZnF1> PMID:29261646; zld<mCherry> PMID:29261646; 2 more
- her: her<f03287>
- CG2909: CG2909<d05081>
- tc: tc<1>
- stil: stil<EY16156>; stil<EY11912>
- Npc2f: Npc2f<f00379>
- CG10096: CG10096<e00276>
- CG13031: CG13031<e02987>
- CG17646: CG17646<10>; CG17646<CB02833> PMID:17194782; CG17646<EY03935>
- w: w<Ee15> (male) PMID:7513798; w<Ee19> (male) PMID:7513798; w<81b4> (male) PMID:6323988; 39 more
- CG2246: CG2246<PL00407>; CG2246<EY03143>
- lncRNA:CR44131: lncRNA:CR44131<KO> PMID:27516619
- Gr98b: Gr98b<1> PMID:26568264
- NUCB1: NUCB1<c01508> PMID:31557446; NUCB1<c01508>
- CG32457: CG32457<f05911>
- Top2: Top2<suo2> PMID:12654903; Top2<LA00892>; Top2<suo1> PMID:12654903
- Mod(var)E69: Mod(var)E69<E69> PMID:11901117
- lncRNA:CR45542: lncRNA:CR45542<KO> PMID:27516619
- Mgtor: Mgtor<rv1> PMID:15356261
- mura (murashka): mura<EY11688>; mura<EY03448>; mura<EY15210>
- Mppe: Mppe<e02905> PMID:21804530
- eys (eyes shut): eys<2>; eys<3>; eys<5>; 2 more
- HP1b: HP1b<CB02849> PMID:17194782; HP1b<16> PMID:30346969; HP1b<86> PMID:30346969
- Agpat3 (1-Acylglycerol-3-phosphate O-acyltransferase 3): Agpat3<f05465>; Agpat3<EY13891>
- S6k: S6k<f07622> PMID:20491566; S6k<CC01583> PMID:17194782
- CG15715: simba1<c03573>; simba1<D5>
- CG12075: CG12075<d09295>
- aub: aub<sting-1> PMID:25908854
- pho: pho<cv> PMID:9651589
- gl(2L)179-26 (gl(2L)179-26): gl(2L)179-26<2L-179-26>; gl(2L)179-26<2L-179-26> PMID:15166158
- Marf1: Marf1<null> PMID:30279526; Marf1<RL1> PMID:30279526
- SMC1: SMC1<c00402>
- BG01047: BG01047<BG01047> PMID:17028343
- CG42353 (uncharacterized protein): CG42353<EY05074>
- Phf7: Phf7<ΔN2> PMID:22595675; Phf7<ΔN18> PMID:22595675; Phf7<ΔR> PMID:36548300
- CG6262: Trehl<I-2> PMID:26235423; Trehl<X-5> PMID:26235423; Trehl<I-5> PMID:26235423
- E(rst)C349: E(rst)C349<C349> PMID:10978286
- CG17684: CG17684<EY15819>
- ZnT77C (Zinc transporter 77C): ZnT77C<CB03619> PMID:17194782; ZnT77C<EY12052>
- E(rst)B50: E(rst)B50<B189> PMID:10978286; E(rst)B50<C214> PMID:10978286; E(rst)B50<C414> PMID:10978286; 2 more
- pck: pck<+t2.4> PMID:18476830
- slb: slb<1>
- E(rst)H54: E(rst)H54<H54> PMID:10978286
- Dph1: Dph1<PL00625>; Dph1<EY10927>
- Nlg4: Nlg4<KO10> PMID:28912273; Nlg4<KO7> PMID:28912273
- lz: lz<A27.1F1>; lz<4B4> PMID:22095083; lz<r14> PMID:8675007; 10 more
- atk: atk<8> PMID:24496014; atk<23> PMID:24496014
- rump: rump<1> PMID:18234721
- BG02053: BG02053<BG02053> PMID:17028343
- D1: D1<EY05004> PMID:19293138; D1<EP473> PMID:19293138
- Root: Root<66> PMID:26483560
- CalpB: CalpB<505> PMID:22827336; CalpB<EY08042>; CalpB<361> PMID:22827336
- upd3: upd3<Δ9> PMID:23110761; upd3<d11639>; upd3<Δ> PMID:23038775
- Syx17: Syx17<f01971>
- Tsp96F: Tsp96F<EY03039>
- CG15117: CG15117<EY08657>
- tra: tra<e01760>
- Acp36DE: Acp36DE<N1> PMID:10511562
- Vha16-1: Vha16-1<3> PMID:7983150; Vha16-1<5> PMID:7983150; Vha16-1<2> PMID:7983150; 4 more
- CG12576 (uncharacterized protein): CG12576<e00577>
- Bap60 (Brahma associated protein 60kD): Bap60<GG01131> PMID:16083904
- CG44836: CG44836<f04649>; CG44836<e03531>
- Patr-1: Patr-1<d17> PMID:23097047
- l(3)S090314: l(3)S090314<S090314> PMID:9409831
- BG02491: BG02491<BG02491> PMID:17028343
- MBD-like: MBD-like<EY04582> PMID:15537686
- Kpc1: Kpc1<c06604>
- PTP-ER: PTP-ER<f02707>; PTP-ER<XE-2776> PMID:10394362; PTP-ER<XE-3022> PMID:10394362
- CG8814: Acbp7<EY12940>
- CG5835: CG5835<EY08453>
- CG15721: CG15721<f03962>
- Gfrl: Gfrl<del> PMID:29361562; Gfrl<del> PMID:23284846
- CG46339: CG46339<EY09726>; CG46339<EY11539>
- Arf6: Arf6<1> PMID:18039970; Arf6<GFP-C> PMID:19429710
- Atg1: Atg1<EP3193> PMID:18636236
- CG8677: CG8677<3602> PMID:18454204; CG8677<KG02636> PMID:18454204
- Burs: Burs<Z1091> PMID:15242619; Burs<Z5569> PMID:15242619; Burs<Z4410> PMID:15242619; 2 more
- CG10465: CG10465<d00266>
- RhoGAP5A: RhoGAP5A<f06460>
- His3.3B: His3.3B<K9R> PMID:29133298
- l(1)G0363: l(1)G0363<G0363>
- Ugt36A1: Ugt36A1<1>; Ugt36A1<k08012> PMID:8725239
- CG44242: CG44242<EY10828>
- CG18661: CG18661<f04576>
- teq: teq<f01792>; teq<iso-1> PMID:15475297
- bocks: bocks<CB03586> PMID:17194782
- vir-1: vir-1<EY08717>
- TER94: TER94<sfGFP> PMID:34160014; TER94<CB04973> PMID:17194782
- Mod(var)1539 (Mod(var)1539): Mod(var)1539<1539> PMID:11901117
- Hip14: Hip14<EY09853> PMID:18032660; Hip14<EY09853>; Hip14<EY09853> PMID:37343788
- neo: neo<d07781>
- Hsp70Ba: Hsp70Ba<304> PMID:21541022
- lncRNA:CR44256 (long non-coding RNA:CR44256): lncRNA:CR44256<KO> PMID:27516619
- kmr: kmr<f01731>
- Su(var)212: Su(var)212<212> PMID:19057646
- Mmp1: Mmp1<D140> PMID:17318176
- promL: promL<Δ> PMID:30307770; promL<A3-1> PMID:30307770
- tft: tft<1>
- fs(1)h: fs(1)h<EY10625>
- Est-P: Est-P<357F> PMID:8978040; Est-P<510S> PMID:8978040
- acd(2)5M8: acd(2)5M8<5M8> PMID:9405700
- Iris: Iris<c05310>
- mbf1: mbf1<3> PMID:15306851; mbf1<1> PMID:15306851; mbf1<4> PMID:15306851; 2 more
- amb: amb<2>
- CG9426: CG9426<EY08011>
- CG42674: CG42674<EY10278>; CG42674<f00650>
- CG6126: CG6126<d07549>
- Dso1 (Daisho1): Dso1<c06403>
- Frq2: Frq2<f06131> PMID:19861494; Frq2<f06131>
- mus326: mus326<ZIII-4840> PMID:15166149
- Den1: Den1<EX9>; Den1<ΔGE14336>; Den1<ΔGE11907>
- E(rst)C6: E(rst)C6<C6> PMID:10978286
- PPP1R15: PPP1R15<e02638>
- mt:CoI: mt:CoI<T300I> PMID:24614071
- ara: ara<1> PMID:1627479; ara<1> PMID:8892233
- Dhrs4: Dhrs4<KG07864> PMID:33981260
- Zasp52: Zasp52<G00189>; Zasp52<ZCL423> PMID:24846727
- Itgbn (Integrin betanu subunit): Itgbn<BG01037> PMID:17028343; Itgbn<1> PMID:15469969; Itgbn<2> PMID:15469969
- CG13258 (uncharacterized protein): CG13258<c01131>
- Pp1alpha-96A: Pp1α-96A<EY12810>; Pp1α-96A<2> PMID:17513890; Pp1α-96A<GS11179> PMID:17513890
- shu: shu<EY08563>
- CG12099: CG12099<e00982>
- Osi23: Osi23<1> PMID:31006566; Osi23<2> PMID:31006566
- Gos28: Gos28<EY14669>
- Vsx2: Vsx2<f02921>
- NimC4: NimC4<KO> PMID:18455990
- PEK: PEK<EY09578>
- kumpel: kumpel<22> PMID:34897385; kumpel<f00513>
- CG43867: CG43867<EY07245>
- Su(var)3-3: Su(var)3-3<unspecified> PMID:19057646
- nob: nob<KS49> (male) PMID:1460532
- CG11537: CG11537<CB03533> PMID:17194782
- Arl6: Arl6<c06844>
- PGRP-LA: PGRP-LA<e01930>; PGRP-LA<2A> PMID:23922788
- CG7214: CG7214<c01614>
- CG10700: CG10700<SK5> PMID:29051389; CG10700<SK4> PMID:29051389
- CG5758: CG5758<e01537> PMID:17028348; CG5758<c01197> PMID:17028348
- Ntan1: Ntan1<EY08074>
- CR12842: CR12842<c04811>
- oys: oys<EY11713>
- dally: dally<MH32> PMID:15647318; dally<MH32> PMID:25731175; dally<06464> PMID:10421372; 4 more
- Mccc1: Mccc1<PL00054>
- CG3038: CG3038<del34> PMID:18039887
- Mipp1: Mipp1<f05233>
- Egm: Egm<H> PMID:16434470; Egm<H>
- ENGase: ENGase<f02957>
- DCP2: DCP2<c02419> PMID:23300696
- lncRNA:CR45608: lncRNA:CR45608<KO> PMID:27516619
- mir-285: mir-285<KO> PMID:25535920; mir-285<KO.w-> PMID:28265104
- H15: H15<nmr-210> PMID:15733676; H15<nmr-210> PMID:25614583; H15<nmr-614> PMID:15733676
- CG32176: CG32176<e00911>
- sbe: sbe<3R-51-28>; sbe<3R-51-28> PMID:15166158
- lncRNA:CR43819: lncRNA:CR43819<KO> PMID:27516619
- rbl: rbl<1>
- awd (abnormal wing discs): awd<K> PMID:7559441; awd<KRm9> PMID:7559441; awd<S108408b>; 1 more
- NK7.1: NK7.1<EY06677>
- hll: hll<1> PMID:26893370
- CG12133: CG12133<e01891>
- sha: sha<VAI51>
- Aef1: Aef1<EY08946>
- Bace (beta-site APP-cleaving enzyme): Bace<SK3> PMID:29051389; Bace<SK5> PMID:29051389
- Dfd: Dfd<13> PMID:9581286; Dfd<unspecified>; Dfd<1>
- Bub1: Bub1<c04512>
- aln: aln<1> PMID:37217484
- Dr: Dr<A>
- fray: fray<EY05839>
- ATPsynbeta: ATPsynβ<39C-24> PMID:15340080
- CG10011: CG10011<PL00089>; CG10011<PL00108>
- pll: pll<e01040>
- CG7985: CG7985<f08065>
- Vps29: Vps29<EY11288>
- Ugt35C1: Ugt35C1<Del11> PMID:28743761; Ugt35C1<Del1> PMID:28743761
- CG2889: CG2889<EY07509>; CG2889<EY06004>
- mGluR: mGluR<112b> PMID:15483129
- lncRNA:CR40469: lncRNA:CR40469<KO> PMID:39157585
- CG1440: CG1440<CA07287> PMID:17194782
- Pfas: Pfas<1-5> PMID:21441212
- lncRNA:CR44949: lncRNA:CR44949<KO> PMID:27516619
- Rnf146: Rnf146<EY09040>
- alpha-Est5: α-Est5<O> PMID:3095179; α-Est5<F> PMID:3095179; α-Est5<S> PMID:3095179
- CG14929: CG14929<EY05822>
- heph: heph<EY13208>; heph<W18> PMID:15545659; heph<PTT> PMID:19131435; 2 more
- Hs3st-B (Heparan sulfate 3-O sulfotransferase-B): Hs3st-B<6> PMID:25064676
- Uvrag (UV-resistance associated gene): Uvrag<KG04163> PMID:21729695
- Plzf: Plzf<c06236>
- CG6424: CG6424<CC00677> PMID:17194782
- GluRIA: GluRIA<f05411>
- Nhe2 (Na[+]/H[+] hydrogen exchanger 2): Nhe2<EY11323>
- Tengl3: Tengl3<f06847>
- Sgf11: Sgf11<PL00185>
- ssx (sister-of-Sex-lethal): ssx<+Rev26> PMID:20837995; ssx<d05625>; ssx<EY14203>; 3 more
- vtw (vertical wings): vtw<2> PMID:410901; vtw<1> PMID:410901
- hyd: hyd<C017> PMID:20604743
- Nup160 (Nucleoporin 160kD): Nup160<EP372M241> PMID:22820383; Nup160<EP372M230> PMID:22820383; Nup160<EP372M206> PMID:22820383
- Pcmt: Pcmt<f00979>
- Nazo: Nazo<KO> PMID:38335241
- mir-8: mir-8<KI.pri-mir-8> PMID:33892772; mir-8<KI.pri-mir-8mut> PMID:33892772
- Ocrl: Ocrl<EY15890>; Ocrl<KI> PMID:26700726
- mex1: mex1<c04603>
- ex: ex<EY08756>; ex<k12913>
- Rich: Rich<f03772>
- Roc2: Roc2<f00911>; Roc2<KG07982> PMID:18698375; Roc2<KG07982> PMID:22359584
- CG11307: CG11307<f05271>
- morgue: morgue<457> PMID:21302253; morgue<EP1184> PMID:12021768; morgue<126> PMID:21302253; 3 more
- lncRNA:TS13: lncRNA:TS13<KO> PMID:27516619
- Dera: Dera<EY09307>
- Cortactin: Cortactin<6A2>; Cortactin<EY10111>; Cortactin<K8> PMID:14706700; 3 more
- CG10336: CG10336<EY02863>
- Tengl4: Tengl4<c03216>
- CG32625 (uncharacterized protein): CG32625<c03754>; CG32625<e03897>
- mus325: mus325<ZIII-4708> PMID:15166149
- rambl: rambl<1> PMID:9539434
- CG5122: CG5122<c02042>
- hh: hh<h9D> PMID:7958947; hh<bar3> PMID:7555710; hh<fse> PMID:8846898; 5 more
- Cpr72Ea: Cpr72Ea<c02802>
- CG8888: CG8888<EY12413>
- eag (ether a go-go): eag<1> PMID:7691105
- Sms: Sms<CB04249> PMID:17194782; Sms<f01110>
- lov: lov<38> PMID:23620738; lov<91Y> PMID:11777172; lov<T190-93>; 1 more
- RabX1: RabX1<Gal4-KO> (embryonic stage) PMID:33666175; RabX1<EYFP> PMID:25942626
- Su(var)314: Su(var)314<1>
- lncRNA:TS20: lncRNA:TS20<KO> PMID:27516619
- CG7627: CG7627<f01338>
- CG9853: CG9853<f02811>
- Clk: Clk<out> PMID:24872414
- Gmd: Gmd<EY06408>
- Pde8: Pde8<EY10946>; Pde8<08b>; Pde8<CA07101> PMID:17194782; 2 more
- IP3K1: IP3K1<EY09888>; IP3K1<CB02227> PMID:17194782
- E(rst)F84: E(rst)F84<F84> PMID:10978286
- lncRNA:TS14: lncRNA:TS14<KO> PMID:27516619
- CG2258: CG2258<e02447>
- Su(fu): Su(fu)<E> PMID:7498739; Su(fu)<1> PMID:7498739; Su(fu)<LP> PMID:8846897
- IP3K2: IP3K2<d03393>; IP3K2<d06417>; IP3K2<e02492>; 1 more
- Faf2: Faf2<EY09683>
- fy: fy<3> PMID:9374400; fy<2> PMID:9374400
- side-V: side-V<MI04721-GFSTF.1> PMID:26102525
- vsg: vsg<EY05552> PMID:16924678; vsg<EY08632>; vsg<CA07004> PMID:17194782
- CG12877 (uncharacterized protein): CG12877<f01800>
- Syt4: Syt4<unspecified> PMID:16272123; Syt4<EY12073>; Syt4<GFP-2M> PMID:27223326
- cato: cato<536> PMID:20346138; cato<513> PMID:20346138
- l(2)k14505: l(2)k14505<EY04514>
- AstC-R2 (Allatostatin C receptor 2): AstC-R2<f03116>
- ifm(2)RU8: ifm(2)RU8<1> PMID:10471711
- e(r) (enhancer of rudimentary): e(r)<14-1> PMID:18820471; e(r)<53-4> PMID:18820471; e(r)<p1>; 7 more
- CG10345: CG10345<c01661>
- Tie: Tie<e03394> PMID:25959206; Tie<Exel9028> PMID:24675716
- CG13039: CG13039<c01810>
- Nup358: Nup358<emGFP> PMID:31626769
- Rrp5: Rrp5<11-1> PMID:35628496
- hang (hangover): hang<AE10> PMID:16094367
- lncRNA:CR45302: lncRNA:CR45302<KO> PMID:27516619
- MED19: MED19<f07123>
- Snx1 (Sorting nexin 1): Snx1<1> PMID:22041890
- mir-966: mir-966<KO> PMID:25535920
- btn: btn<CB03501> PMID:17194782
- dfw: dfw<1> (male)
- CG9733: CG9733<f03827>
- alphaCOP: αCOP<EY09064>
- fin: fin<1> (male)
- AIMP3: AIMP3<d11316>; AIMP3<EY16074>; AIMP3<EY11794>
- Gr8a: Gr8a<1> PMID:22279227
- yuri: yuri<L5> PMID:18477609; yuri<PL00114>
- Gen: Gen<Z4325> PMID:15166149; Gen<Z5997> PMID:15166149
- Malf: Malf<1>
- CG12123: CG12123<e02426>
- CG8910: CG8910<EY16090>; CG8910<c01167>
- snRNA:U1:95Ca: snRNA:U1:95Ca<Δ> PMID:37917726
- hog: hog<1> PMID:23977313; hog<2> PMID:23977313
- CG15625: CG15625<e03818>
- hum: hum<6> PMID:8224812; hum<5> PMID:8224812; hum<7> PMID:8224812
- Orct2 (Organic cation transporter 2): Orct2<cald-GAL4> PMID:16774996; Orct2<R161> PMID:16774996
- p23: cPges<EY05607>; cPges<CB02934> PMID:17194782
- Ilp4: Ilp4<1> PMID:20195512
- acj6: acj6<f07555>; acj6<3> PMID:10069339; acj6<2> PMID:10069339; 2 more
- DJ-1alpha: DJ-1α<Δ72> PMID:16139213; DJ-1α<Δ52> PMID:16139213
- CG7420: CG7420<EY14271>
- rud (ruddle): rud<1>
- fs(2)58g: fs(2)58g<1>
- skd (skuld): skd<EY07369>
- Hmt-1: Hmt-1<LA00983>
- Damm: Damm<f02209>
- sta (stubarista): sta<1> PMID:7916731
- HP1c: HP1c<f04929>
- Als2: Als2<Ex44> PMID:24702731; Als2<Ex54> PMID:24702731
- Mcm10: Mcm10<Scim19>
- CG42300: CG42300<f06338>
- fra::robo1: fra::robo1<SD> PMID:19030109
- mfrn: mfrn<EY01302>
- PRL-1: PRL-1<EY15156>; PRL-1<44F> PMID:31404830; PRL-1<16> PMID:31404830; 1 more
- Dredd: Dredd<D55> PMID:11269502; Dredd<EY08404>; Dredd<D44> PMID:11269502; 3 more
- RhoL (Rho-like): RhoL<10-161> PMID:20495554
- fs(1)MY18: fs(1)MY18<1>
- Diap1: Diap1<EY07925>; Diap1<SL> PMID:10655220
- CG13585: CG13585<EY06488>
- sd-1: sd-1<13> PMID:14504225; sd-1<31> PMID:14504225; sd-1<24> PMID:14504225
- kn: kn<ΔL1.3> PMID:32706334; kn<SA2> PMID:10704845; kn<ΔL0.5> PMID:32706334
- Dnaaf3: Dnaaf3<ΔCR> PMID:34553759
- Rab18: Rab18<CRISPR> PMID:33666175; Rab18<EYFP> PMID:25942626
- Hr3: Hr3<EY10268>
- Cht5: Cht5<c04908>
- Incenp: Incenp<QA26> PMID:16824953
- Ogdh: Ogdh1<wt-mCh> PMID:37272588
- CG1902: CG1902<c04990>
- Tsf1 (Transferrin 1): Tsf1<JP94> PMID:32188787; Tsf1<f05108>
- Wnt6: Wnt6<KO> PMID:24090348
- CG4338: CG4338<EY07199>
- Eip75B: Eip75B<EY14885>; Eip75B<EY10168>
- Paris (Parkin Interacting Substrate): Paris<f07761>; Paris<f06292>
- mre11: mre11<R559A> PMID:29695495; mre11<R565A> PMID:29695495; mre11<R563A> PMID:29695495; 2 more
- Snx27: Snx27<25> PMID:30661800
- SmydA-9: SmydA-9<e03600>
- Gpat4: Gpat4<CB05445> PMID:17194782
- Creld: Creld<Δ51> PMID:35867795
- CG8176: Sgip1<EY10122>
- wgv: wgv<1> (male)
- Snap29: Snap29<pd-1> PMID:40270683
- lqf: lqf<FDD9> PMID:22265678; lqf<FDD9> PMID:10725248
- sip3: sip3<EY11980>
- nonA: nonA<S381A.N382A> PMID:8778301; nonA<f00870>; nonA<+t11> PMID:8778301
- CG14414: CG14414<EY07734>
- tmod: tmod<CC00416> PMID:17194782
- Rab19: Rab19<Gal4-KO> PMID:33666175; Rab19<EYFP> PMID:25942626
- Ude: Ude<EY08938>
- Fsn: Fsn<f06595> PMID:17697379
- tara: tara<EP3427> PMID:11861561; tara<EP508> PMID:11861561; tara<s132> PMID:26096977; 4 more
- mei-S332: mei-S332<1> PMID:9832524; mei-S332<04>
- Cyp4d21: Cyp4d21<67> PMID:18716335
- Not10: Not10<e03672>
- lute: lute<D17> PMID:18855900
- CG31122 (uncharacterized protein): CG31122<EY12625>
- Arf1: Arf1<EY08473>
- udd: udd<1> PMID:35037046; udd<0683-G4> PMID:35037046
- Est17: Est17<e01487>
- CG9664 (uncharacterized protein): CG9664<c00321>
- fh: fh<18GAA> PMID:32744307; fh<GAAs> PMID:38750879
- Khc: Khc<SQLA> PMID:29728423; Khc<S181D.S182D> PMID:29728423; Khc<KO.wt> PMID:27512046; 4 more
- Nepl10: Nepl10<d03669>
- CG3808: Trmt2a<e00337>
- synr: synr<MI09290> PMID:36727601
- 3L-B (3L-B): 3L-B<3L-27> PMID:9136017; 3L-B<3L-27>
- mbt: mbt<EY08341>; mbt<P3> PMID:17097274
- axo: axo<EY10301>
- CG13563: CG13563<f02213>; CG13563<EY12209>
- Inx7 (Innexin 7): Inx7<CB04539> PMID:17194782; Inx7<KG01808>
- TrissinR (Trissin receptor): TrissinR<MI05488> PMID:25824290
- CG9643: CG9643<EY07345>
- Pino: Pino<CA07211> PMID:17194782; Pino<EY06995>
- SH3PX1 (SH3 and PX domain containing 1): SH3PX1<C1> PMID:26567222; SH3PX1<EY08084>; SH3PX1<HK62b> PMID:23878278; 1 more
- Ugt49B2: Ugt49B2<f03067>
- scaf6: scaf6<c04944>
- gus: gus<f04367>
- twe (twine): twe<Z0758> PMID:10559904; twe<k08310>
- Mod(var)1038: Mod(var)1038<1038> PMID:11901117
- Past1: Past1<CB02132> PMID:17194782
- tpr: tpr<mCherry> PMID:30601807
- Rpe: Rpe<f05482>
- CG9289: CG9289<e02128>
- PICK1: PICK1<ΔEP-197> PMID:19757495; PICK1<ΔEP-147> PMID:19757495
- CG3744: CG3744<e00239>
- CG3638: Motor<12c>
- Acat2: Acat2<EY10710>
- sto: sto<tpw>; sto<1> (male, reduced)
- Mp: Mp<ΔC12-25> PMID:19469789; Mp<f07253> PMID:21477650; Mp<f03008> PMID:21477650; 2 more
- c(2)M: c(2)M<10C>; c(2)M<10C> PMID:18820465; c(2)M<8C>
- Sfxn1-3: Sfxn1-3<d06383>
- CG14118: CG14118<d06432>
- pad: pad<1> (recessive) PMID:16216235
- cleo: cleo<1> PMID:8913753
- Dab: Dab<EY10190>
- Galphai: Gαi<EY10355>; Gαi<P8> PMID:16228010; Gαi<P8> PMID:12925708; 2 more
- Naa20B: Naa20B<f03572>
- orb (oo18 RNA-binding protein): orb<MI04761-GFSTF.0> PMID:25824290; orb<EY08547>
- cher: cher<I1849T> PMID:36066120; cher<G1789S> PMID:36066120; cher<joy> PMID:21857973; 4 more
- CG10137: Cep104<Δ> PMID:37729913
- CG31075: CG31075<d02464>
- heca: heca<B5> PMID:30841641
- CG17202 (uncharacterized protein): Mycbp<KO> PMID:40215271; Mycbp<null> PMID:41325460
- twit: twit<160> PMID:22467519
- Dys: Dys<c07024>
- lncRNA:TS1: lncRNA:TS1<KO> PMID:27516619
- atilla: atilla<e01628>
- Hsc70-4: Hsc70-4<CB05603> PMID:17194782; Hsc70-4<R12> PMID:11395008
- CG17002: CG17002<CB05094> PMID:17194782; CG17002<EY08001>
- Mctp: Mctp<MI02901> PMID:28485711; Mctp<e00415>; Mctp<OG9> PMID:28485711; 1 more
- NFAT: NFAT<Δa1> PMID:17368199; NFAT<Δa2> PMID:17368199; NFAT<CA07788> PMID:17194782; 4 more
- Dlip2: Dlip2<f05703>
- Hmgs (HMG Coenzyme A synthase): Hmgs<EY06505>
- bw: bw<M58>; bw<85f4> PMID:3149712
- fliI: fliI<3> PMID:16297904; fliI<sdby> PMID:2113574
- Blos1: Blos1<ex2> PMID:20015953; Blos1<ex65> PMID:20015953
- Cdk4: Cdk4<3> PMID:17028317; Cdk4<EY09330>; Cdk4<10>
- lncRNA:CR44420: lncRNA:CR44420<KO> PMID:27516619
- csul: csul<e00797> PMID:18369183; csul<EY10871>; csul<RM> PMID:17164419
- CG32413: CG32413<MI01190-GFSTF.0> PMID:26102525
- bur: bur<1> PMID:15749019; bur<1>
- CG2604: CG2604<EY05974> PMID:20730086
- Myc: Myc<P0>; Myc<PL51>; Myc<P0> PMID:40646716
- rudhira: rudhira<f02881>
- CG17754: CG17754<EY05996>
- Pdcd4: Pdcd4<1> PMID:22252300; Pdcd4<G93> PMID:22252300
- trpl (transient receptor potential-like): trpl<MI08547-GFSTF.0> PMID:25824290; trpl<MI08547> PMID:25824290
- Cyfip: Cyfip<P760L> PMID:37704042; Cyfip<I471V> PMID:37704042; Cyfip<70.1> PMID:12818175; 2 more
- p24-1 (p24-related-1): p24-1<EY12314>
- CG13926: CG13926<f01052>
- NaPi-T: NaPi-T<e02874>
- mwi: mwi<1> (male)
- lncRNA:CR44337: lncRNA:CR44337<KO> PMID:27516619
- CG15651: CG15651<GT> PMID:38002990
- alpha-Est3: α-Est3<c05084>
- Rbp1: Rbp1<HP37044> PMID:31292260; Rbp1<e04474>
- CG32206: CG32206<f07105>; CG32206<c01093>
- CG32333: CG32333<e02844>
- spag4 (sperm-associated antigen 4): spag4<1>; spag4<6>
- mip40: mip40<EY16520> PMID:17403774
- barr: barr<EY01867>
- Naa15-16: Naa15-16<EY07055>
- inc: inc<f00285>
- mus214: mus214<ZII-2010> PMID:15166149
- HBS1: HBS1<48> PMID:30824860; HBS1<172> PMID:30824860; HBS1<EY09557>; 1 more
- CG9067 (uncharacterized protein): CG9067<f01295>
- PPO3: PPO3<SK3> PMID:26437768; PPO3<1> PMID:26437768
- Acf: Acf<5> PMID:18786525; Acf<1> (recessive) PMID:14752009; Acf<2> (recessive) PMID:14752009
- der: der<1>
- su(Hw): su(Hw)<V> PMID:8668153
- snf: snf<5MER> PMID:11557816; snf<JA2> PMID:8756662; snf<JA2> PMID:8878676; 1 more
- CG15312: loofah<GSG3330-2> PMID:18202369
- RpS5b: RpS5b<G5346> PMID:31551467; RpS5b<CRISPR> PMID:34495316
- lncRNA:TS25: lncRNA:TS25<KO> PMID:27516619
- pico: pico<CB05024> PMID:17194782
- ogre: ogre<ko> PMID:23894431; ogre<f07788>; ogre<2> PMID:3918900
- T3dh: T3dh<EY09338>
- SdhB: SdhB<EY12081>
- Men-b: Men-b<CB04968> PMID:17194782; Men-b<EY01197>; Men-b<MI07916-GFSTF.2> PMID:26102525
- olfA: olfA<x1> PMID:2121923; olfA<x8> PMID:2121923; olfA<x25> PMID:2121923; 3 more
- Gem3: Gem3<B-rev> PMID:18923150
- hpa: hpa<1>
- cdi: cdi<EY11492>; cdi<BA01>; cdi<BA01> PMID:10390152; 7 more
- CG17600: CG17600<EY14523>; CG17600<e01638>; CG17600<f06072>
- bumpel: bumpel<4> PMID:34897385
- CG7458: CG7458<d05482>
- CG13032: Ccdc13<1> PMID:40492112
- CG1927 (uncharacterized protein): CG1927<EY11027>
- kis (kismet): kis<Wee-P2> PMID:14668392; kis<k10237>; kis<CC01466> PMID:17194782; 2 more
- CG31650: CG31650<CB05467> PMID:17194782
- dlv: dlv<1>
- rols: rols<LA00796>
- CG6465: CG6465<e00850>
- Osi2: Osi2<c05210>
- Lsp1gamma: Lsp1γ<o> PMID:1703957
- CG5174: CG5174<CA07176> PMID:17194782; CG5174<f00017>
- Gr93a: Gr93a<f01688>; Gr93a<f01688> PMID:19246397
- rumpel: rumpel<del> PMID:34897385; rumpel<Δ+Cherry> PMID:34897385; rumpel<C40> PMID:34897385
- CanA-14F: CanA-14F<EY08594>
- CG9114: CG9114<EY09607>
- trv: trv<f00299>
- REG: REG<e03858>
- CG5262 (uncharacterized protein): CG5262<LA00782>
- CG33474: Pex11g<Gal4> PMID:38649521
- slim-bristle (slim bristle): slim-bristle<1>
- cst: cst<2R-68-34>; cst<2R-244-21>
- mof: mof<1> (female) PMID:9155031
- borr: borr<E133> (somatic clone, third instar larval stage) PMID:16224046
- CG42514: CG42514<e01330>
- dmpd: dmpd<6-3> PMID:24336107; dmpd<EY08992>
- y: y<Ee4> (male) PMID:7513798; y<Ee6> (male) PMID:7513798; y<Ee15> (male) PMID:7513798; 13 more
- Nrt: Nrt<EY01507>; Nrt<rP668> PMID:9491984; Nrt<5> PMID:9491984; 1 more
- CG18178 (uncharacterized protein): CG18178<c05537>
- bi: bi<1> PMID:1741374; bi<D13-1> PMID:9108065; bi<Qd-1E5> PMID:9367427; 9 more
- tws: tws<MI09216-GFSTF.1> PMID:26102525; tws<CB-5218-3> PMID:33981260
